Organism: Homo sapiens
Source: ChEA3 tissue library, osteoblast
Content: genes co-expressed with the factor in samples of this tissue

Co-expressed genes (299):
CD79B CLIC6 RASL11A ALDH1A1 SFRP1 SAA2-SAA4 EPHB6 S1PR3 RAB3D SIM1 ZNF519P3 LMTK3 TCIM CRABP1 RP11-78F17.3 CFAP126 PISD RIPOR3 AC114755.3 SECTM1 GPRC5B OTULINL MEIS1 PLEKHA6 TWIST2
SOD3 OSR2 ADH1B ADAM33 GRK5 PRIMA1 F10 BRINP2 STOM ATXN7L2 JAK3 ACVRL1 ANO4 SOCS1 C3 ADCY3 PDZK1IP1 ADM ISL2 MASP1 BHLHE22 FOXF1 FBLN2 CLDN7 PTK2B
NYNRIN CYP7B1 TNFAIP2 TBX4 SALL1 SYPL2 CHRDL1 OLFM4 SLC10A6 ADH1A HOXC13 APOD REXO1L2P DAB1 CEBPD FBLN1 EDNRB APCDD1 CNNM1 SORBS1 SOD2 RASL12 MAB21L1 GLUL OR7E4P
TRABD2A OR13C2 IRAK3 TTTY25P SNCAIP TBX5 C1QTNF1 SLC39A8 IRS2 FOXF2 LINC02572 CHRM2 PRSS59P CD7 GLDN TLE1 FAM167B HCG4P11 TDRD10 YPEL4 TRANK1 ADGRD1 CIMAP1B RASL11B TCF21
DPT C22orf15 CYP19A1 ECE1 PGS1 CEBPB SLC26A6 POM121L7P TSPOAP1 CLU HSD11B1 C1R KCNIP2 POU2AF3 DENND2D POM121L3P SHOX2 ZBTB16 CPT1C OBSL1 PTCH1 PRRT1 PGM5 ACBD4 SAA2
BATF2 EIF4BP2 WNT2 C1RL CLDN23 POR WEE1 SERINC2 RBPMS RARRES1 SHC3 LDB1 HLA-H RGCC CP CD1D SNX19P2 ROM1 OAF SLC27A2 LGALS9 RP11-44N12.4 OR7D4 MBL3P SIX5
EEPD1 SAA4 MLLT6 NR1H3 AL078584.1 ZFP36 POM121L9P MBL1P GGTLC2 ACSS1 MAP3K12 LY75-CD302 DKK1 CLUHP1 CTD-2230M5.3 DEFB129 KRTAP13-6P MED15P4 NDUFA5P8 RP11-715L17.1 RPL7AP12 TIMM17BP1 TRIM51DP TMT1A STRA6
NIPAL4 CLDN11 CDC42EP4 CAPN3 PIK3R1 ADHFE1 PLCH1 KRT8P48 CSF1 MYLKP1 PDK4 TNFSF13B CHKB-CPT1B MTATP6P13 MAOA CCDC102A TOP3B POM121L1P MARCHF10 PKD1L2 RP11-15E1.6 GRAMD1A ITPKC RP11-589F5.4 XPC
HEXD RGL3 METTL25B TMEM25 IL15RA CYP24A1 EIF4A2P3 GPR153 KCNJ8 ADGRA2 ASTN1 TNFSF14 COL7A1 GRIA1 HOXD12 BTN3A1 CHST7 FRAS1 AVIL IRF2BPL GJD3 ZC3H3 CSF3 GGT7 SERPING1
FGF20 HOXD13 NFKBIA XXBAC-BPG246D15.9 ECEL1P2 NFKB1 PBX2 C10orf105 ARHGEF25 RP11-396M11.1 LYPD3 CPSF1 RP3-509I19.1 ZNF703 PCDH8P1 PLB1 ACKR4 SLC40A1 CFB CFD CTD-2545G14.7 ZNF775 OPRL1 TBKBP1 PNPLA2
RARRES2 C1QTNF7 ARID3A BMF ADRA1B RP1-4G17.5 NBPF3 GALT MGAT1 C1S CBX7 RPL36A-HNRNPH2 KRT38 GAL3ST4 TBX3 CASP1 TMCO4 RP11-54F2.1 RP11-100G15.7 S1PR2 RBMS1P1 GBGT1 RANBP10 AADACL4 AC234582.2
CORO6 DAPK2 PCDH8 ARAP1 TLE1P1 OR10Q1 CYP27A1 RP11-111F16.2 MATN2 COL16A1 CPXM2 GALNT15 SCRIB PIDD1 AC107983.4 PGM5P4 PRR5 UNC93B1 IDH2 BMP4 CPXM1 CRTC1 PRKG2 ELF3

Transcription factor: STAT5B (signal transducer and activator of transcription 5B)
